Organism: Mus musculus
Source: Alliance of Genome Resources curated wild-type expression
Aspect: anatomical structure

Genes expressed here (1):
- Gdf5 (growth differentiation factor 5): (TS22, RNA in situ) PMID:9012517

Structure: T6 rib cartilage condensation
Identifier: EMAPA:19452
Parent terms: part of rib cartilage condensation
